regulation of T cell differentiation in thymus (GO:0033081)
Rattus norvegicus, miEAA, GO Annotations indirect mature

microRNAs (4):
rno-miR-200c-3p, rno-miR-200a-3p, rno-miR-429, rno-miR-200b-3p
